ZNF345 (zinc finger protein 345)
Homo sapiens, ChEA3 tissue library, upper GI

Content: genes co-expressed with the factor in samples of this tissue

Co-expressed genes (300):
RP1-228P16.7, ANKRD53, TRIL, PPP1R2P4, AC010150.1, SLC4A1APP2, RP11-467J12.3, RPL7AP65, VN1R80P, PAIP1P1, GLUD1P3, OR10AA1P, RP11-326C3.16, PPIAP6, RAC1P4, RP11-158M2.6, MTCYBP3, PRTG, RPS4XP1, ZSWIM5P2, NPM1P13, IDO1, ROCK1, GAPDHP44, GGN,
AC004938.5, RP11-578F21.1, MYH2, IGKV2D-28, PPIEL, RP11-1281K21.10, ABCB1, CHMP4A, EGFLAM, PZP2P, PARGP1, ZFP90, MUC12, CTD-2063L20.1, NOS2, SMURF2P1, TMEM50B, MRPL49P1, DCST1, GLUD2, RP11-274B21.12, CTD-2116N17.1, CIDEC, NMNAT2, RP1-283E3.4,
RP1-190J20.2, RTP4, RP11-727A23.1, MPP3, ERLEC1P1, CASP8AP2, CADM3, DPY19L4, SERHL2, TEKT4P2, AC027612.3, RP11-347C18.1, AKTIP, RP5-937E21.8, PCP2, AP000281.1, MS4A15, RP11-453E17.3, GFOD3P, ZNF608, RP11-111F5.5, CATSPERE, CD99P1, VPS11, RP11-766F14.2,
SLC5A10, RP11-680E19.1, LA16C-306E5.2, ARMC12, DNM1P34, ST13P21, NUP62CL, RPS4XP16, OVCA2, ZNF337, AC093642.5, GANC, CTD-2213F21.1, OR7E104P, RLBP1, CH17-13I23.3, SSUH2, GALNT11, AGAP5, SCAMP1, HSFY2, GLUD1P6, XX-FW81066F1.2, RP11-228M15.1, LILRA2,
TRAC, CARD14, DNAAF9, RP11-132M7.2, OR7E28P, BMS1P7, CHFR, RBMY2CP, RBMY2DP, NBPF5P, RPL30P11, ANTXRL, RP11-343C2.7, ZSWIM5, FAM238A, CTC-312O10.2, CTD-2285G11.1, OR6F1, CYP4A26P, RBMY2BP, DPPA2P4, RP11-1036E20.7, PPP1R2P1, AP005242.1, GPS2,
AC003958.1, KRT41P, RP11-23J9.6, AC007272.3, RP11-231I13.2, HHATL, RP11-403I13.9, RP11-96A1.4, PRAC2, OOSP1, AC114737.3, ANTXRLP1, RP11-440I14.4, RP11-84A14.6, DEFB109B, RP11-369J21.13, ACOT6, TRGV1, RP11-15B24.3, RP11-848G14.2, RP11-1221G12.2, OR5BK1P, MT1DP, TTN, TRBV27,
INHCAP, RPSAP65, WHR1B, UMOD, RP11-141C7.5, PARP4P3, TRGV3, RP11-193F5.4, SIGLEC22P, AF001550.9, PGBD4P3, AQP2, RP3-511B24.5, RP11-645C24.4, PFN1P10, GPR79P, RP11-58C22.1, C5orf67, FRG2KP, OR5BT1P, RP11-402G3.3, RP11-69H7.2, TMSB4XP6, AC018804.6, CH17-478G19.2,
AC096579.13, CLDN34, TRGV2, AC131097.4, OR52V1P, ANKRD20A17P, GRIFIN, PDZK1P1, CEACAM20, GKN3P, RP11-885B4.2, IGHGP, FTCDNL1, AL450992.6, RP1-172N19.1, RP11-702H23.2, RPL29P23, RP11-303G3.6, CYP2G1P, SAA4, MAGEB17, REG3G, AC144568.4, OR1H1P, IFITM4P,
KRTAP5-2, OR8T1P, MT1CP, OR6E1P, MYBPC1, IMPA1P1, UBE2Q2P11, PFN1P3, IGKJ2, AL365273.1, AC010642.2, RBMY2AP, RP11-12A20.11, RP11-119F19.4, XXBAC-BPG32J3.20, CTD-2313N18.7, RP11-392E22.5, LDC1P, RP11-402G3.5, RP11-184J23.2, CTD-2547E10.6, AGAP13P, IGKJ1, SNX18P26, SAA2-SAA4,
SPDYE15, MED28P7, RP11-403P17.5, RP11-157L3.6, RP13-210D15.4, NIPA2P1, TUBA3E, ART4, C3orf85, CD38, IGKV1D-33, FAM90A12, BMS1P21, AC073464.7, AC004381.8, AC007389.1, LIMD1, RP11-690I21.3, HDAC9, SFTA3, TSSK2, RP11-480I12.9, PLGLB1, AC055876.1, AKR1C8,
PCBP2P1, RP11-382B18.5, RP11-265D19.6, MRPS6P2, TSSK1B, RP11-274B21.13, RP11-100G15.12, RP11-119J18.1, RP11-454P7.3, CYP4F25P, RNY4P13, NUP210P3, HCG22, BP-2171C21.2, SYT14P1, ENPP7P4, RP11-613H2.1, KRT37, RP13-228J13.10, DRC11L, ENPP7P3, AC068831.11, NUS1P2, PRSS51, RP11-236F9.2,
TRAJ53, RP13-210D15.9, RP11-403I13.4, RP11-506K19.1, RP11-474N8.9, PPP1R2P2, MYH7, IGKJ4, TRGV4, ADAM21, RPS3AP42, AP002884.2, RP3-465N24.5, GOLGA8M, CRP, DDIT4L, PARP1P2, OR52H2P, PKD1L3, RP11-192N10.2, UBE2L2, AC027682.1, CCDC179, RP11-433C9.3, LY6L
